Organism: Homo sapiens
Source: Probes & Drugs

Targets (10):
- ABL1 (ABL proto-oncogene 1, non-receptor tyrosine kinase): biochemical pActivity 4.75
- CCNA1 (cyclin A1): biochemical pActivity 7.89
- CCNA2 (cyclin A2): biochemical pActivity 7.89
- CCNB1 (cyclin B1): biochemical pActivity 8.22
- CCNB2 (cyclin B2): biochemical pActivity 8.22
- CCNB3 (cyclin B3): biochemical pActivity 8.22
- CCND1 (cyclin D1): biochemical pActivity 7.34
- CDK1 (cyclin dependent kinase 1): biochemical pActivity 8.22
- CDK2 (cyclin dependent kinase 2): biochemical pActivity 7.89
- CDK4 (cyclin dependent kinase 4): biochemical pActivity 7.34

Compound: PD005616
